# Liver Cirrhosis, Biliary

Organism: Homo sapiens
Source: Harmonizome dataset dbGAP Gene-Trait Associations
Set type: trait
Association: gene-trait associations curated from genetic association studies
Measurement: genetic association by data aggregation from genome-wide association and other genetic association studies

Genes (13):
- IL12RB2 (interleukin 12 receptor subunit beta 2)
- NAB1 (NGFI-A binding protein 1)
- TNPO3 (transportin 3)
- SPIB (Spi-B transcription factor)
- CLEC16A (C-type lectin domain containing 16A)
- RAD51B (RAD51 paralog B)
- TIMMDC1 (translocase of inner mitochondrial membrane domain containing 1)
- RPS6KA4 (ribosomal protein S6 kinase A4)
- IKZF3 (IKAROS family zinc finger 3)
- TNFRSF1A (TNF receptor superfamily member 1A)
- PLCL2 (phospholipase C like 2)
- ELMO1 (engulfment and cell motility 1)
- FBXL20 (F-box and leucine rich repeat protein 20)
